ZNF429 (zinc finger protein 429)
Homo sapiens, ChEA3 tissue library, lung

Content: genes co-expressed with the factor in samples of this tissue

Co-expressed genes (300):
AP002962.1, CCDC169, ACSM2A, EPPIN, HTRA4, RDH16, C4BPB, CYP46A1, ZNF471, SLC22A25, EFCAB3, GADL1, TEX9, DYNAP, ZC3H11D, CYB5R4, NXNL2, MTRFR, LINC02898, EYS, CCDC30, CFAP69, TECRL, CCDC122, ZNF493,
RP1-76C18.1, PATE4, ZSCAN30, MYLK3, GLIPR1L2, KCNB1, IGFL4, UNC80, HTN1, ERVW-1, ALG11, FBXO15, CCDC125, ZNF519, AC008072.1, RP11-308D16.2, UTS2B, LDHAL6CP, GYG2P1, AL023806.1, ZNF670-ZNF695, SPTLC3, FAM228B, HTN3, PCDHA4,
ACOT11, RP11-536C10.3, INO80C, OR4A14P, CECR7, RP11-526A4.1, RP11-402K9.1, ASPA, RP11-9J18.1, RP11-47I22.4, SHC4, CAPS2, POTEC, TBC1D32, CACNB4, SPATA6L, PGBD2, STK33, CHP2, APOL4, CCDC148, L2HGDH, FAM47E, CYB5R5, DELEC1,
CRYBB2P1, ASB3, XKR9, RP11-153M7.3, TTC7B, STK3, EFCAB6, ANKRD20A3P, GSG1, LRRTM4, PGM5P2, PARP15, ADH4, CLN5, RP11-10O17.1, RP11-307A17.2, TMEM212, RP11-749H20.3, RP11-484L7.2, RPS6KA5, TPTEP1, C4orf36, CT476828.21, CT476828.5, MGAT4C,
TMEM182, RP11-74M13.4, INTU, DUX4L19, ABCA9, ABCC9, KLHL33, OPHN1, ANKRD20A8P, SULT1B1, RGMA, SRD5A1, ADAMTSL3, TPH2, DPY19L2P2, OR7E94P, KIAA1328, FAM221A, REDIC1, ZNF562, HELB, FGF13, SULT1C5P, MED9, MCF2L2,
RASEF, NEGR1, HERC2P8, MYORG, WTIP, RP5-1000K24.2, CES3, NIBAN3, ZNF37BP, FGGY, GNRHR2, SYCP1, ATP10B, ABHD12B, SCART1, HERC2P5, MAB21L3, KPNA5, REXO1L1P, RPL3L, ODF2L, DUX4L26, LCLAT1, FSIP2, KIR3DX1,
TCAF2, CYSLTR1, ZDHHC15, MIPOL1, HLA-L, SPP2, RP5-1063M23.3, TTC34, FAM241A, CYP3A5, SERPINA10, USP33, B4GALNT2, FOXD4L5, CT476828.20, FAM135B, RGSL1, C15orf40, DNAH8, CCDC90B, TCTN1, KIAA2012, ORC4, ZKSCAN3, ZNF480,
CDC27P1, RP11-203I2.2, RP11-726G1.1, GALR1, SLC38A9, UGT8, TBC1D8B, MROH7, SLC35E3, NQO2, NME7, PACRGL, AC073333.1, SPINK9, RP1L1, ZNF788P, BLOC1S6, LRTM3, TBC1D29P, ADAM32, SKINT1L, NOPCHAP1, CPN2, FRK, SHISA9,
TEX35, TMEM45A, ATP9B, SLCO1A2, METTL21A, HHLA1, OPRM1, USH2A, TOGARAM2, GTF2IP13, HERC2P4, ZNF506, ZNF445, COL28A1, CFAP54, RP11-192H23.4, SCD5, PDE6A, THUMPD1, OR11A1, DNTTIP2, ANKRD30BP2, ABAT, AC008565.1, WDPCP,
RILPL2, BBS5, ANKLE1, RP11-646I6.3, ZNF780A, TMC2, ZNF793, SLC14A2, ROCK1P1, NAPG, LINC00680, STARD8, DNM1P46, USP17L11, GOLGA8F, CCDC144A, FAM153B, NFX1, AKR1B15, CFAP92, DDHD1, RP11-432M8.5, ALPK1, SHPRH, ZNF585A,
SLC22A8, FTO, NEDD4, ZNF705G, ARHGEF9, SSBP2, SLC9A4, KIF6, CTD-2554C21.2, CDH8, PPIP5K2, ZNF667, C12orf60, GSTM2, KLF8, ABCC12, ANKRD20A19P, ATXN3, RPAP2, KCNK6, KATNAL2, TCP10L3, XKR4, USP6, PDZD9,
MTO1, ACSM2B, AC009299.4, C8orf34, CA5A, SCRN3, ASB4, KCNV1, CDC27P3, RP11-574M7.1, AC008132.13, MYO15A, ZNF124, RAB6C-AS1, PEAK1, MTARC1, CYP2E1, CEP43, PUS7L, MTCO1P1, EPB41L4A, GABRG3, TPTE2P2, C2CD3, TMEM192
